Organism: Nakaseomyces glabratus CBS 138
Source: Gene Ontology annotations
Aspect: biological process
Evidence codes: IEA electronic annotation

Genes annotated directly (1):
- CAGL0C00517g: acts upstream of or within, IEA

GO term: establishment or maintenance of bipolar cell polarity regulating cell shape
Any cellular process that results in the specification, formation or maintenance of a bipolar intracellular organization or cell growth patterns that regulates the shaping of a cell.
Identifier: GO:0061246
Parent terms: is a establishment or maintenance of bipolar cell polarity; is a establishment or maintenance of cell polarity regulating cell shape
